# Ajmalicine

Organism: Homo sapiens
Source: DSigDB
Evidence: approved drug, ChEMBL activity

Targets (5):
- CYP1A2 (cytochrome P450 family 1 subfamily A member 2): AC50 7943.28 nM; AC50 3981.07 nM
- CYP2C9 (cytochrome P450 family 2 subfamily C member 9): Potency 10000.0 nM; AC50 10000.0 nM
- CYP2D6 (cytochrome P450 family 2 subfamily D member 6 (gene/pseudogene)): AC50 7.94 nM; Potency 2.0 nM; Potency 7.9 nM; AC50 2.0 nM
- CYP3A4 (cytochrome P450 family 3 subfamily A member 4): Potency 10000.0 nM; AC50 10000.0 nM
- KDM4E (lysine demethylase 4E): Potency 12589.3 nM
